calcium metabolism disease
Xenopus laevis, Alliance of Genome Resources disease annotations

Disorders in the processing of calcium in the body: its absorption, transport, storage, and utilization.

Identifier: DOID:10575
Synonyms: calcium metabolism disorder; calcium metabolism disorders
Parent terms: is a mineral metabolism disease
Child terms with annotated genes: renal hypomagnesemia 5 with ocular involvement (2); rickets (21); hypercalcemia (9); calcinosis (85); pseudohypoparathyroidism (4); Hypercalciuria (4); Hypocalcemia (4)
Evidence codes: IEA electronic annotation

Associated genes (3):
- casr.S (calcium-sensing receptor S homeolog): implicated via orthology, IEA based on CASR (Hsa)
- tbx1.L (T-box 1 L homeolog): implicated via orthology, IEA based on TBX1 (Hsa)
- tbx1.S (T-box 1 S homeolog): implicated via orthology, IEA based on TBX1 (Hsa)

Further genes annotated to more specific terms (114):
abcc6.L, adar.S, ammecr1.L, ammecr1.S, ap2s1.L, ap2s1.S, bglap.S, bmp4.L, bmp4.S, cd40.L, cd40.S, cd40lg.L, cd40lg.S, cenpc.L, clcn5.L, cldn19.L, cldn19.S, cmpk2.L, cmpk2.S, ctnnb1.L, ctnnb1.S, cyp24a1.L, cyp24a1.S, cyp27b1.L, cyp27b1.S,
cyp2r1.L, cyp2r1.S, cyp3a4.2.L, cyp3a4.L, enpp1.L, erbb2.L, erbb2.S, fam20a.2.L, fam20a.2.S, fam20a.L, fam20a.S, fam20c.L, fam20c.S, fbn1.L, fbn1.S, fgf2.L, fgf2.S, fgf23.2.L, fgf23.2.S, fgf23.L, fgf23.S, galnt3.L, galnt3.S, gna11.L, gna11.S,
gnas.L, gnas.S, gpx1.L, gpx1.S, gsn.L, gsn.S, ifih1.L, il6.L, il6.S, jam2.L, jam2.S, kl.L, kl.S, lbr.L, lbr.S, lsm11.S, mgp.L, mgp.S, mthfr.L, mthfr.S, myorg.L, myorg.S, naa60.L, naa60.S, notch1.L,
notch1.S, nt5e.L, nt5e.S, ocln.L, ocln.S, pdgfb.L, pdgfb.S, pdgfrb.S, phactr1.L, phactr1.S, phex.L, phex.S, pik3r1.L, pik3r1.S, pla2g7.L, rnaseh2a.L, rnaseh2b.L, rnaseh2c.L, rrp12.L, rrp12.S, samhd1.L, samhd1.S, slc20a2.L, slc20a2.S, slc34a2.L,
slc34a2.S, slc34a3.L, slc34a3.S, sparc.L, sparc.S, stx16.L, stx16.S, tnfrsf11b.L, tnfrsf11b.S, trpm6.L, vdr.L, vdr.S, xpr1.L, xpr1.S
